BPY2C (Homo sapiens): relations recorded in curated interaction databases

BPY2C interacts with MAP1S (IntAct/BioGRID) [PMID 14627543]; MERTK (HPRD) [PMID 14627543]; PPIA (IntAct/BioGRID) [PMID 30021884]; UBE3A (BioGRID/HPRD) [PMID 12207887].